# THAP2 (THAP domain containing 2)

Organism: Homo sapiens
Source: ChEA3 tissue library, osteoblast
Content: genes co-expressed with the factor in samples of this tissue

Co-expressed genes (300):
THAP1, KRCC1, ZCWPW2, SNHG33, UQCC6, GET1, SUPT3H, FGFR1OP2, C2orf76, PEX7, PELI1, GIN1, NIPA1, EBAG9, PIP4P2, MTX2, BCAP29, FAM174A, COX19, TSTD3P, RAB4A, S1PR4, IMMP2L, TYRP1, TM2D2,
ACTR6, ZBED8, MED7, RBM18, RLIG1, TRMT1L, GAB3, ERGIC2, BTF3L4P2, RPL12P42, ZNF877P, BET1, TMEM70, RPL23AP7, UGP2, FRG1CP, TMEM242, METTL18, TRMT10A, C18ORF21, KLF8P1, PUS3, IER3IP1, HNRNPA1L2, RALYL,
CRADD, MBIP, RP11-851M3.1, C1D, DNAJC25-GNG10, DRD5, AP003419.11, UBE2B, TCEAL8, AC009506.2, TRAPPC6B, OPRPN, MT3, RP11-83M16.1, DNAJC25, RCAN1, SFT2D1, NRBF2, KCNE2, DYNLT3, OSTC, ACOT13, EEF1DP4, C1orf52, LAMTOR3,
KRT10-AS1, LZIC, TCN1, TRA2A, AC022153.1, ING2, IFT43, METTL23, NDUFAF4, ZNF222, SEMG2, CDNF, TMCO1, KLHL35, RBM4B, KLHL2, CNIH1, RPL23AP82, TVP23B, STXBP3, RP11-241F15.1, RP11-302B13.5, SEC62, CALHM6, PHF24,
PRLHR, REXO2, RP11-432M8.10, RIC8B, LKAAEAR1, UBE2V2, RAB28, CEP15, GGPS1, AC010150.1, RFX6, RNASE13, NDUFA5, C1orf50, RP1-190J20.2, MTATP6P9, RP11-716D19.1, DCPH1, RP11-108M9.5, LUZP6, PAX6, OR1H1P, ALOX12B, ST20, AFP,
SUMO2P17, GPR160, NOX1, TRIM71, ACTR3BP2, CNIH4, BLZF1, XXYAC-YRM2136_A.2, AP3S1, ZNF706, ABC7-42391500H16.4, NFE2L3P1, DEFB118, DUS4L, RNF145, NPAP1P2, YPEL5P2, SCOC, PIGH, PNLIPRP2, FKBP4P6, FAM43B, RP11-420C9.1, ZNF138, LZTFL1,
KRT126P, SATL1, DCTN6, MTCP1, COMMD8, RAP1A, LINC02694, DHFR2, RP11-83J16.1, ERO1B, PRYP3, CAAP1, NEXMIF, C7orf33, BNIP3P27, FRA10AC1, KBTBD3, CD200R1, RRAS2, RP11-34P1.2, RP11-404F10.5, IFTAP, ATP6V1G1, GU182352.1, RPL32P29,
RP11-134L4.2, AKAP10, OR6C64P, RP1-101K10.4, GPR149, CTC-441N14.4, MYOM2, FAM162A, CTD-2037K23.1, ZUP1, RTL4, KRTAP4-4, RP11-123C21.1, MTIF3, AC004754.3, RP11-427E4.1, RP11-247I13.6, OR4A5, NLRP3P1, CETN1, RP11-169D4.3, U82671.8, GGACT, EPCAM, PDCD10,
TIMM21, AC009541.1, NANOS3, RP11-210H10__A.1, AC073476.1, RP11-263C16.2, FAM30B, MDP1, CFAP300, RP11-432M8.9, C1orf53, SNAPC3, RP11-643G16.3, RP11-734J24.1, FAM177A1, LARP6, CTD-2021K4.1, IGLV6-57, RP11-580P21.1, IKBIP, MTCYBP29, DYRK4, AC009892.2, AC079907.1, AC138623.1,
AF228730.5, BCRP6, CTB-49A3.1, DHFRP2, DUXAP3, FLT1P1, HMGN2P22, KRT18P43, LOC401913, MED13P1, MTND1P17, OR4A21P, RBMY1F, RHAG, RP11-104D21.2, RP11-10F11.3, RP11-12N13.2, RP11-191L9.5, RP11-368M16.8, RP11-393B14.2, RP11-399L7.3, RP11-424I3.1, RP11-463J7.3, RP11-488I4.2, RP11-507F16.1,
RP11-812E19.13, RPL12P5, RPSAP65, ELOCP12, ELOCP6, TRAPPC2P7, TRBV7-7, VN1R65P, RP11-229C3.4, RS1, SOX14, RP11-690D19.1, RP11-630H24.3, RP11-107P7.6, GOLGA5P1, SRD5A3, RP11-515C16.1, UGT2B28, CYP4F44P, OSBPL9P4, HMGN2P31, TRAJ42, FAM220A, RBMY1J, OR51A8P,
LSM1, RP11-218F4.2, OR2W5, RP11-158I3.1, MTCO3P20, ZNF965P, OR2AK2, TRAJ16, MARK2P5, RPA2P2, S100A2, ITGB1BP1, OR7C2, RP11-496B10.1, IGHV1-3, TMPRSS11E, LMX1A, BCL9P1, RPS23P6, DEFB105A, CTD-2651C21.3, AC006326.3, RP11-592N21.1, UBE2WP1, FRG2IP
